# SAP130 (Sin3A associated protein 130) (part 1 of 6)

Organism: Homo sapiens
Source: GTRD 20.06
Method: at least one ChIP-seq meta-cluster of the factor in the promoter, -1000 to +100 bp from the transcription start site

Bound genes (15567):
A1CF, A2M, A2M-AS1, AAAS, AADACP1, AAGAB, AAK1, AAMDC, AAMP, AANAT, AAR2, AARS1, AARS2, AASDH, AASDHPPT, AASS, AATBC, AATF, ABALON, ABAT, ABCA1, ABCA11P, ABCA15P, ABCA17P, ABCA2,
ABCA3, ABCA4, ABCA5, ABCA7, ABCA9-AS1, ABCB10, ABCB6, ABCB7, ABCB8, ABCB9, ABCC10, ABCC11, ABCC12, ABCC2, ABCC3, ABCC4, ABCC5, ABCC6, ABCC6P1, ABCC6P2, ABCD1, ABCD4, ABCE1, ABCF1, ABCF2,
ABCF3, ABCG1, ABCG2, ABCG5, ABHD1, ABHD11, ABHD12, ABHD13, ABHD14A, ABHD14A-ACY1, ABHD14B, ABHD16A, ABHD17A, ABHD17B, ABHD17C, ABHD18, ABHD2, ABHD3, ABHD4, ABHD5, ABHD6, ABHD8, ABI1, ABI2, ABITRAM,
ABL1, ABL2, ABLIM1, ABLIM2, ABLIM3, ABR, ABRAXAS1, ABRAXAS2, ABT1, ABTB1, ABTB2, ABTB3, AC001226.1, AC002064.2, AC002128.2, AC002310.2, AC002310.4, AC002470.1, AC002511.1, AC003102.1, AC004069.1, AC004156.1, AC004223.2, AC004233.1, AC004233.2,
AC004233.3, AC004241.4, AC004471.1, AC004771.3, AC004771.4, AC004803.1, AC004817.3, AC004825.2, AC004832.4, AC004839.2, AC004895.1, AC004908.2, AC005013.1, AC005041.3, AC005224.1, AC005229.4, AC005280.1, AC005288.1, AC005332.1, AC005332.4, AC005342.1, AC005379.1, AC005486.1, AC005523.1, AC005537.1,
AC005540.1, AC005586.2, AC005614.1, AC005618.1, AC005696.1, AC005759.1, AC005779.1, AC005779.2, AC005785.1, AC005786.2, AC005823.2, AC005828.4, AC005920.1, AC005921.2, AC005972.1, AC005972.3, AC006116.9, AC006213.2, AC006238.1, AC006299.1, AC006449.6, AC006504.7, AC006960.3, AC007029.1, AC007250.1,
AC007375.3, AC007405.3, AC007637.1, AC007638.1, AC007655.1, AC007663.3, AC007731.3, AC007780.1, AC007834.1, AC007881.3, AC007950.2, AC007991.3, AC007993.2, AC008121.2, AC008403.3, AC008406.3, AC008434.1, AC008438.2, AC008440.3, AC008543.5, AC008572.1, AC008592.2, AC008608.2, AC008622.2, AC008667.1,
AC008686.1, AC008735.2, AC008738.1, AC008738.2, AC008750.5, AC008763.1, AC008764.6, AC008897.2, AC009087.1, AC009093.2, AC009093.4, AC009097.4, AC009118.2, AC009126.1, AC009127.1, AC009133.4, AC009163.6, AC009163.7, AC009269.5, AC009309.1, AC009403.2, AC009560.1, AC009570.1, AC009720.1, AC009812.1,
AC009961.1, AC010198.1, AC010205.1, AC010271.2, AC010319.3, AC010327.5, AC010333.3, AC010336.1, AC010336.2, AC010487.3, AC010504.1, AC010654.1, AC010735.2, AC010761.5, AC010761.6, AC010907.2, AC010913.1, AC010976.1, AC010997.2, AC010997.3, AC011005.4, AC011374.1, AC011445.2, AC011450.1, AC011466.1,
AC011468.5, AC011481.1, AC011491.3, AC011500.3, AC011511.3, AC011586.1, AC011731.1, AC011815.1, AC012306.2, AC012313.7, AC012313.9, AC012358.3, AC012366.1, AC012368.1, AC012414.5, AC012456.2, AC012485.1, AC012485.2, AC012506.2, AC012511.1, AC012615.1, AC012615.4, AC012676.3, AC013394.1, AC013546.1,
AC013549.3, AC013553.4, AC013565.3, AC013762.1, AC015795.1, AC015802.4, AC015802.5, AC015813.1, AC015813.4, AC015819.2, AC015849.2, AC015912.1, AC015912.3, AC015917.2, AC015936.2, AC015967.1, AC016027.1, AC016257.1, AC016405.2, AC016526.4, AC016738.1, AC016773.1, AC016831.1, AC016876.3, AC017002.1,
AC017083.1, AC017100.1, AC017104.1, AC017104.3, AC018521.2, AC018521.6, AC018553.2, AC018653.1, AC018653.3, AC018926.2, AC019131.1, AC019197.1, AC019254.1, AC020558.1, AC020659.2, AC020765.2, AC020891.2, AC020910.5, AC020922.4, AC020931.1, AC020978.4, AC020978.5, AC021016.3, AC021594.2, AC022007.1,
AC022098.2, AC022144.1, AC022146.2, AC022154.1, AC022336.2, AC022364.1, AC022400.4, AC022498.1, AC022509.3, AC022511.1, AC022613.2, AC023302.1, AC023509.3, AC023790.2, AC023906.3, AC024267.6, AC024575.1, AC024651.2, AC025048.1, AC025165.4, AC025259.1, AC025262.1, AC025283.2, AC025287.2, AC025437.4,
AC025442.1, AC025754.1, AC025766.1, AC026124.2, AC026191.1, AC026202.2, AC026202.3, AC026458.2, AC026461.3, AC026471.1, AC026691.1, AC026765.2, AC026803.2, AC027031.2, AC027277.2, AC027288.1, AC027307.1, AC027601.3, AC027644.3, AC027796.1, AC034102.3, AC034102.6, AC034232.2, AC040914.1, AC044849.1,
AC048341.2, AC051619.6, AC051619.7, AC051619.8, AC053503.5, AC063919.1, AC063962.1, AC064801.1, AC064807.3, AC064836.3, AC067750.1, AC067930.1, AC068025.1, AC068205.2, AC068389.2, AC068418.1, AC068473.5, AC068580.1, AC068675.1, AC068724.1, AC068790.6, AC068831.6, AC068888.2, AC068987.2, AC069213.1,
AC073263.2, AC073283.2, AC073314.1, AC073389.1, AC073655.1, AC073842.2, AC073896.4, AC073957.1, AC074032.1, AC074044.1, AC074050.2, AC074212.1, AC074286.1, AC074327.1, AC078802.1, AC078846.1, AC078850.2, AC078880.1, AC078929.1, AC078962.3, AC079305.1, AC079305.3, AC079313.2, AC079336.1, AC079414.3,
AC079447.1, AC080013.5, AC083843.2, AC083880.1, AC083900.1, AC084018.1, AC084018.2, AC084125.1, AC084357.2, AC084781.2, AC084871.1, AC087190.2, AC087239.1, AC087276.2, AC087289.2, AC087388.1, AC087392.5, AC087521.3, AC087623.2, AC087749.2, AC087752.3, AC087854.1, AC090115.1, AC090229.1, AC090360.1,
AC090607.5, AC090826.2, AC090844.2, AC091045.1, AC091062.1, AC091212.1, AC091231.1, AC091271.1, AC091564.2, AC091564.6, AC091965.1, AC091979.2, AC092119.2, AC092119.3, AC092120.1, AC092143.2, AC092279.1, AC092295.1, AC092431.1, AC092675.2, AC092720.1, AC092807.3, AC092941.2, AC092944.1, AC093072.1,
AC093152.1, AC093248.1, AC093424.1, AC093484.2, AC093503.1, AC093523.1, AC093627.3, AC093732.1, AC093752.2, AC093904.1, AC096649.1, AC096920.1, AC097381.3, AC097532.2, AC097641.2, AC098850.2, AC098934.4, AC099343.2, AC099508.1, AC099524.1, AC099811.5, AC100778.1, AC100778.2, AC100778.3, AC100788.1,
AC100791.1, AC100793.2, AC100835.1, AC103564.1, AC103591.3, AC103724.3, AC103925.1, AC103952.1, AC104123.1, AC104135.1, AC104187.1, AC104411.1, AC104472.1, AC104506.1, AC104564.2, AC104564.3, AC104662.2, AC104695.4, AC105105.4, AC105137.2, AC105219.2, AC105429.1, AC105935.1, AC106028.2, AC106739.1,
AC106820.4, AC106874.1, AC107884.2, AC108134.2, AC108488.1, AC108693.2, AC108751.4, AC108868.2, AC109322.1, AC110285.6, AC110769.2, AC111149.2, AC111182.1, AC112220.2, AC112907.3, AC114271.1, AC114401.1, AC114489.1, AC114730.1, AC114956.1, AC114956.3, AC115618.1, AC116025.2, AC116036.2, AC118553.1,
AC118658.1, AC118754.2, AC118755.2, AC119427.1, AC120024.1, AC120498.9, AC123595.2, AC123768.2, AC124067.4, AC124276.1, AC124861.1, AC125494.1, AC125603.1, AC126696.1, AC126755.3, AC126763.1, AC126773.6, AC127002.2, AC127024.2, AC127024.3, AC127496.6, AC127521.1, AC128709.1, AC128709.3, AC130343.2,
AC131212.1, AC131235.3, AC131254.2, AC131391.1, AC132872.1, AC133550.3, AC133552.5, AC133919.2, AC134043.2, AC134312.6, AC134349.1, AC134682.1, AC134772.1, AC135048.3, AC135050.5, AC135178.4, AC135279.4, AC136618.1, AC136624.1, AC137579.1, AC137590.2, AC137630.3, AC138393.3, AC138466.1, AC138932.2,
AC139149.1, AC139530.1, AC142472.1, AC145124.1, AC145207.7, AC145285.2, AC145285.3, AC145285.6, AC147067.1, AC211476.2, AC233280.1, AC233992.3, AC239799.1, AC242988.1, AC243547.2, AC243585.1, AC243585.2, AC243965.2, AC244453.2, AC245014.1, AC245014.3, AC245052.1, AC245140.2, AC245884.8, AC246785.3,
AC254629.1, AC254633.1, ACAA1, ACAA2, ACACA, ACACB, ACAD10, ACAD8, ACAD9, ACADM, ACADS, ACADSB, ACADVL, ACAP1, ACAP2, ACAP3, ACAT1, ACBD3, ACBD4, ACBD5, ACBD7, ACCS, ACD, ACE, ACE2,
ACE2-DT, ACER2, ACER3, ACIN1, ACKR2, ACLY, ACO1, ACO2, ACOT1, ACOT11, ACOT13, ACOT2, ACOT6, ACOT7, ACOT8, ACOT9, ACOX1, ACOX2, ACOX3, ACP1, ACP2, ACP3, ACP5, ACP6, ACRBP,
ACSF2, ACSF3, ACSL1, ACSL3, ACSL4, ACSL5, ACSL6, ACSL6-AS1, ACSM1, ACSM2A, ACSM2B, ACSM3, ACSM5, ACSS1, ACSS2, ACSS3, ACTB, ACTG1, ACTG1P25, ACTL6A, ACTL6B, ACTMAP, ACTN1, ACTN1-DT, ACTN3,
ACTN4, ACTR10, ACTR1A, ACTR1B, ACTR2, ACTR3, ACTR3C, ACTR5, ACTR6, ACTR8, ACVR1, ACVR1C, ACVR2A, ACVR2B, ACVR2B-AS1, ACY1, ACY3, ACYP1, ACYP2, AD000671.3, ADAM10, ADAM11, ADAM15, ADAM17, ADAM22,
ADAM28, ADAM29, ADAM9, ADAMTS13, ADAMTS17, ADAMTS4, ADAMTS6, ADAMTS7, ADAMTS7P4, ADAMTSL2, ADAMTSL4, ADAMTSL5, ADAP1, ADAP2, ADAR, ADARB1, ADAT1, ADAT2, ADAT3, ADCK1, ADCK5, ADCY10, ADCY6, ADCY6-DT, ADCY7,
ADCY9, ADD1, ADD3, ADD3-AS1, ADGB, ADGB-DT, ADGRA2, ADGRA3, ADGRB2, ADGRB3, ADGRE3, ADGRF3, ADGRG1, ADGRG3, ADGRG6, ADGRG7, ADGRL1, ADGRL1-AS1, ADH4, ADH5, ADH6, ADHFE1, ADIG, ADIPOR1, ADIPOR2,
ADISSP, ADK, ADM, ADM2, ADNP, ADO, ADORA2A, ADORA3, ADPGK, ADPRHL1, ADPRM, ADPRS, ADRA1A, ADRA1D, ADRA2C, ADRM1, ADSL, ADSS1, ADSS2, AEBP2, AEN, AF111167.1, AF111169.2, AF124730.1, AF129075.2,
AF129408.1, AF213884.3, AFAP1, AFDN, AFF1, AFF4, AFF4-DT, AFG1L, AFG2A, AFG2B, AFG3L1P, AFG3L2, AFMID, AFP, AFTPH, AGA, AGAP1, AGAP1-IT1, AGAP2, AGAP2-AS1, AGAP3, AGBL2, AGBL4, AGBL5, AGBL5-AS1,
AGFG1, AGFG2, AGGF1, AGK, AGK-DT, AGL, AGMAT, AGO1, AGO2, AGO3, AGO4, AGPAT1, AGPAT3, AGPAT5, AGPS, AGPS-DT, AGRN, AGT, AGTPBP1, AGTR1, AGTRAP, AGXT, AHCTF1, AHCY, AHCYL1,
AHCYL2, AHDC1, AHI1, AHI1-DT, AHNAK, AHR, AHRR, AHSA1, AHSA2P, AHSG, AIDA, AIF1L, AIFM1, AIFM2, AIFM3, AIG1, AIMP1, AIMP2, AIP, AIRIM, AJ009632.2, AJM1, AJUBA, AK1, AK2,
AK3, AK4, AK6, AK7, AK9, AKAIN1, AKAP1, AKAP1-DT, AKAP11, AKAP12, AKAP13, AKAP17A, AKAP19, AKAP2, AKAP3, AKAP5, AKAP8, AKAP8L, AKAP9, AKIRIN1, AKIRIN2, AKNA, AKR1A1, AKR1B1, AKR1B10,
AKR1C1, AKR1C3, AKR1C4, AKR7A2, AKT1, AKT1S1, AKT2, AKTIP, AL008635.1, AL008718.2, AL008733.1, AL009181.1, AL020996.1, AL020997.2, AL021578.1, AL021878.2, AL022157.1, AL023803.3, AL023806.1, AL023881.1, AL031275.1, AL031432.3, AL031665.2, AL031848.1, AL031848.2,
AL033528.2, AL034349.1, AL034428.1, AL034548.1, AL035420.3, AL035427.1, AL049597.2, AL049748.1, AL049780.2, AL049796.1, AL049874.3, AL050320.1, AL050403.2, AL078587.1, AL080276.2, AL109614.1, AL109811.4, AL109945.1, AL109976.1, AL117332.1, AL117378.2, AL117379.1, AL118558.3, AL121906.1, AL121944.1,
AL122125.1, AL132711.1, AL132801.1, AL132857.1, AL133215.1, AL133396.2, AL133410.1, AL133551.1, AL135905.1, AL136115.1, AL136172.1, AL136301.1, AL136309.4, AL136376.1, AL137009.1, AL137798.2, AL137802.2, AL137856.1, AL138760.1, AL138762.1, AL138831.1, AL138831.2, AL138895.1, AL139035.1, AL139161.1,
AL139230.1, AL139246.4, AL139246.5, AL139288.1, AL139383.1, AL139384.2, AL139412.1, AL139424.1, AL139807.1, AL157371.1, AL157400.3, AL157400.5, AL157813.1, AL158152.2, AL158211.3, AL160291.1, AL160313.1, AL160408.2, AL161640.1, AL161668.1, AL161669.1, AL161729.1, AL161772.1, AL161785.3, AL161891.1,
AL161937.1, AL161938.1, AL162258.2, AL162274.1, AL162386.2, AL162591.2, AL162595.2, AL163953.1, AL353581.1, AL353622.2, AL353708.1, AL353708.3, AL353747.2, AL353771.1, AL353801.3, AL353803.2, AL354707.1, AL354861.3, AL354892.1, AL354892.2, AL354919.2, AL355001.2, AL355075.4, AL355297.2, AL355303.1,
AL355310.3, AL355472.2, AL355483.1, AL355490.2, AL355803.1, AL355870.1, AL356019.1, AL356309.1, AL356309.2, AL356310.1, AL356441.1, AL356488.2, AL356652.1, AL356859.1, AL357033.3, AL357140.2, AL357314.1, AL358472.4, AL358473.1, AL358613.2, AL358790.1, AL358933.1, AL359182.1, AL359232.1, AL359317.1,
AL359397.1, AL359710.1, AL359711.2, AL359764.1, AL359878.1, AL359880.1, AL360012.1, AL360270.3, AL365295.1, AL365356.3, AL365356.4, AL365436.2, AL390066.1, AL390294.1, AL390816.2, AL390866.1, AL391069.3, AL391262.1, AL392046.1, AL392172.1, AL442067.1, AL442128.2, AL445223.1, AL445645.1, AL445685.1,
AL449423.1, AL450468.2, AL450992.1, AL451085.1, AL499627.1, AL513165.1, AL513211.1, AL513314.1, AL513320.1, AL583722.2, AL583852.1, AL590787.1, AL591222.1, AL591845.1, AL592295.4, AL592402.1, AL606468.1, AL606970.1, AL627171.1, AL627230.4, AL645608.1, AL645608.2, AL645608.8, AL645924.1, AL645941.1,
AL662844.4, AL663074.1, AL691403.2, AL691482.3, AL731577.2, AL731684.1, AL732314.6, AL807740.1, AL807752.3, AL807752.5, AL807757.2, AL844908.1, AL928921.1, ALAD, ALAS1, ALB, ALCAM, ALDH16A1, ALDH18A1, ALDH1A1, ALDH1A2, ALDH1B1, ALDH1L1, ALDH1L1-AS2, ALDH2,
ALDH3A2, ALDH3B1, ALDH4A1, ALDH5A1, ALDH6A1, ALDH7A1, ALDH9A1, ALDOA, ALDOC, ALG1, ALG10, ALG10B, ALG11, ALG12, ALG13, ALG14, ALG1L1P, ALG2, ALG3, ALG5, ALG6, ALG8, ALG9, ALKBH1, ALKBH2,
ALKBH3, ALKBH3-AS1, ALKBH4, ALKBH5, ALKBH6, ALKBH7, ALKBH8, ALMS1, ALMS1P1, ALOX12B, ALOX12P2, ALOXE3, ALPK1, ALPK2, ALS2, ALYREF, AMBP, AMBRA1, AMD1, AMDHD1, AMDHD2, AMER1, AMER3, AMFR, AMMECR1,
AMMECR1L, AMN, AMN1, AMN1-AS1, AMOTL2, AMPD2, AMPD3, AMT, AMZ1, AMZ2, AMZ2P1, ANAPC1, ANAPC10, ANAPC11, ANAPC13, ANAPC15, ANAPC16, ANAPC2, ANAPC4, ANAPC5, ANAPC7, ANG, ANGEL1, ANGEL2, ANGPTL2,
ANGPTL4, ANGPTL8, ANK2, ANKAR, ANKDD1B, ANKEF1, ANKFY1, ANKHD1, ANKHD1-DT, ANKHD1-EIF4EBP3, ANKIB1, ANKLE2, ANKMY1, ANKMY2, ANKRA2, ANKRD1, ANKRD10, ANKRD11, ANKRD11-AS2, ANKRD12, ANKRD13A, ANKRD13B, ANKRD13C, ANKRD13C-DT, ANKRD13D,
ANKRD16, ANKRD17, ANKRD17-DT, ANKRD19P, ANKRD2, ANKRD20A11P, ANKRD20A3P, ANKRD20A5P, ANKRD23, ANKRD24, ANKRD26, ANKRD28, ANKRD34A, ANKRD34C-AS1, ANKRD35, ANKRD36, ANKRD36B, ANKRD36C, ANKRD37, ANKRD39, ANKRD40, ANKRD40CL, ANKRD42, ANKRD42-DT, ANKRD44,
ANKRD46, ANKRD49, ANKRD50, ANKRD52, ANKRD53, ANKRD54, ANKRD55, ANKRD55-AS1, ANKRD6, ANKRD63, ANKRD65, ANKRD9, ANKS1A, ANKS3, ANKS4B, ANKS6, ANKUB1, ANKZF1, ANLN, ANO10, ANO3, ANO6, ANO7, ANO8, ANO9,
ANP32A, ANP32B, ANP32E, ANTKMT, ANTXR1, ANTXR2, ANXA10, ANXA11, ANXA2, ANXA2R, ANXA2R-AS1, ANXA4, ANXA5, ANXA6, ANXA7, ANXA8, ANXA9, AOC4P, AOPEP, AP000347.2, AP000350.5, AP000640.1, AP000769.2, AP000781.1, AP000821.1,
AP000879.2, AP000892.1, AP000894.4, AP000936.1, AP000944.1, AP001062.2, AP001107.2, AP001107.3, AP001107.5, AP001160.2, AP001160.3, AP001178.1, AP001178.3, AP001267.1, AP001267.2, AP001269.4, AP001330.4, AP001363.2, AP001432.1, AP001437.1, AP001453.1, AP001469.3, AP001496.2, AP001625.2, AP001880.2,
AP001972.4, AP002433.1, AP002478.2, AP002761.2, AP002761.4, AP002770.1, AP003031.1, AP003068.1, AP003119.1, AP003119.3, AP003128.1, AP003306.1, AP003392.4, AP003396.3, AP003419.2, AP003419.3, AP003472.2, AP004609.1, AP004609.3, AP005120.1, AP005264.1, AP005329.3, AP006287.2, AP006621.1, AP1AR,
AP1B1, AP1G1, AP1G2, AP1M1, AP1M2, AP1S1, AP1S2, AP1S3, AP2A1, AP2A2, AP2B1, AP2M1, AP2S1, AP3B1, AP3B2, AP3D1, AP3M1, AP3M2, AP3S1, AP3S2, AP4B1, AP4E1, AP4M1, AP4S1, AP5B1,
AP5M1, AP5S1, AP5Z1, APAF1, APBA1, APBA3, APBB1, APBB2, APBB3, APC, APC2, APEH, APEX1, APEX2, APH1A, API5, APIP, APLF, APLP1, APLP2, APMAP, APOA1, APOA2, APOA5, APOB,
APOBEC1, APOBEC3B, APOBEC3C, APOBEC3D, APOC2, APOC3, APOE, APOF, APOH, APOL1, APOL2, APOL3, APOL6, APOLD1, APOO, APOOL, APP, APP-DT, APPBP2, APPL1, APPL2, APRT, APTR, APTX, AQP10,
AQP11, AQP3, AQP6, AQP7, AQP8, AQR, ARAF, ARAP1, ARAP1-AS2, ARAP3, ARB2A, ARC, ARCN1, AREG, AREL1, ARF1, ARF3, ARF4, ARF5, ARF6, ARFGAP1, ARFGAP2, ARFGAP3, ARFGEF1, ARFGEF1-DT,
ARFGEF2, ARFGEF3, ARFIP1, ARFIP2, ARFRP1, ARG1, ARG2, ARGLU1, ARHGAP1, ARHGAP11A, ARHGAP11B-DT, ARHGAP12, ARHGAP17, ARHGAP18, ARHGAP19, ARHGAP19-SLIT1, ARHGAP21, ARHGAP22, ARHGAP23, ARHGAP24, ARHGAP25, ARHGAP26, ARHGAP27, ARHGAP29-AS1, ARHGAP31-AS1,
ARHGAP33, ARHGAP4, ARHGAP40, ARHGAP42, ARHGAP42-AS1, ARHGAP44, ARHGAP45, ARHGAP5, ARHGDIA, ARHGEF1, ARHGEF10L, ARHGEF12, ARHGEF16, ARHGEF17, ARHGEF17-AS1, ARHGEF18, ARHGEF2, ARHGEF2-AS1, ARHGEF2-AS2, ARHGEF25, ARHGEF28, ARHGEF3, ARHGEF37, ARHGEF39, ARHGEF7,
ARID1A, ARID1B, ARID2, ARID3A, ARID3B, ARID3C, ARID4A, ARID4B, ARID5A, ARID5B, ARIH1, ARIH2, ARIH2OS, ARK2N, ARL1, ARL13B, ARL14EP, ARL14EPL, ARL15, ARL16, ARL17A, ARL17B, ARL2, ARL2-SNX15, ARL3,
ARL4A, ARL4D, ARL5A, ARL5B, ARL6, ARL6IP1, ARL6IP4, ARL6IP5, ARL6IP6, ARL8A, ARL8B, ARLN, ARMC1, ARMC10, ARMC12, ARMC2, ARMC3, ARMC5, ARMC6, ARMC7, ARMC8, ARMC9, ARMCX3, ARMCX5, ARMCX5-GPRASP2,
ARMCX6, ARMH1, ARMH2, ARMH3, ARMH4, ARNT, ARPC1A, ARPC1B, ARPC2, ARPC3, ARPC4, ARPC4-TTLL3, ARPC5, ARPC5L, ARPP19, ARRB1, ARRB2, ARRDC1, ARRDC1-AS1, ARRDC2, ARRDC3, ARRDC3-AS1, ARRDC4, ARSA, ARSB,
ARSD, ARSF, ARSG, ARSH, ARSL, ART4, ART5, ARV1, ARVCF, ARX, ASAH1, ASAH2B, ASAP1, ASB1, ASB16-AS1, ASB4, ASB6, ASB7, ASB8, ASCC1, ASCC2, ASF1A, ASF1B, ASGR1, ASGR2,
ASH1L, ASH2L, ASIC1, ASIC3, ASL, ASNS, ASNSD1, ASPDH, ASPH, ASPHD1, ASPHD2, ASPM, ASPNAT, ASPSCR1, ASRGL1, ASS1, ASTE1, ASTL, ASTN2, ASXL1, ASXL2, ATAD1, ATAD2, ATAD2B, ATAD3A,
ATAD3B, ATAD3C, ATAD5, ATAT1, ATE1, ATF1, ATF2, ATF3, ATF4, ATF5, ATF6, ATF6-DT, ATF6B, ATF7, ATF7-NPFF, ATF7IP, ATF7IP2, ATG10, ATG101, ATG12, ATG13, ATG14, ATG16L1, ATG16L2, ATG2A,
ATG2B, ATG3, ATG4A, ATG4B, ATG4C, ATG4D, ATG5, ATG7, ATG9A, ATG9B, ATIC, ATL1, ATL2, ATM, ATMIN, ATN1, ATOH8, ATOSA, ATOSB, ATOX1, ATP10D, ATP11A, ATP11B, ATP11C, ATP13A1,
ATP13A2, ATP13A3, ATP13A4, ATP1A1, ATP1A1-AS1, ATP1B1, ATP1B3, ATP23, ATP2A2, ATP2B1, ATP2B1-AS1, ATP2B4, ATP2C1, ATP5F1A, ATP5F1B, ATP5F1C, ATP5F1D, ATP5F1E, ATP5IF1, ATP5MC1, ATP5MC2, ATP5MC3, ATP5ME, ATP5MF, ATP5MF-PTCD1,
ATP5MG, ATP5MJ, ATP5MK, ATP5PB, ATP5PD, ATP5PF, ATP5PO, ATP6AP1, ATP6AP1-DT, ATP6AP2, ATP6V0A1, ATP6V0B, ATP6V0C, ATP6V0D1, ATP6V0D1-DT, ATP6V0E1, ATP6V0E1P1, ATP6V0E2, ATP6V1A, ATP6V1B1, ATP6V1B1-AS1, ATP6V1B2, ATP6V1C1, ATP6V1D, ATP6V1E1,
ATP6V1E2, ATP6V1F, ATP6V1G1, ATP6V1G2, ATP6V1G2-DDX39B, ATP6V1H, ATP7A, ATP7B, ATP8A1, ATP8B1-AS1, ATP8B2, ATP8B3, ATP9B, ATPAF1, ATPAF2, ATR, ATRAID, ATRN, ATRX, ATXN10, ATXN1L, ATXN2, ATXN2L, ATXN3, ATXN7,
ATXN7L1, ATXN7L2, ATXN7L3, ATXN7L3B, AUH, AUNIP, AUP1, AURKA, AURKAIP1, AURKB, AUTS2, AVIL, AVL9, AVPI1, AXDND1, AXIN1, AXIN2, AXL, AZGP1, AZGP1P1, AZGP1P2, AZI2, AZIN1, AZIN2, B2M,
B3GALNT2, B3GALT6, B3GALT9, B3GAT3, B3GLCT, B3GNT2, B3GNT3, B3GNT4, B3GNT8, B4GALNT1, B4GALNT4, B4GALT2, B4GALT3, B4GALT4, B4GALT5, B4GALT6, B4GALT7, B4GAT1, B4GAT1-DT, B9D1, B9D2, BAALC, BABAM1, BABAM2, BACC1,
BACE1, BACH2, BAD, BAG3, BAG4, BAG5, BAG6, BAHCC1, BAHD1, BAIAP2, BAIAP2-DT, BAIAP2L1, BAIAP2L2, BAIAP3, BAK1, BAMBI, BANF1, BANP, BAP1, BARD1, BARHL1, BATF2, BATF3, BAX, BAZ1A,
BAZ1A-AS1, BAZ1B, BAZ2A, BAZ2B, BBC3, BBIP1, BBLN, BBOF1, BBOX1, BBS1, BBS10, BBS12, BBS4, BBS5, BBS7, BBS7-DT, BBS9, BBX, BCAM, BCAN-AS2, BCAP29, BCAP31, BCAR1, BCAR3, BCAS2,
BCAS3, BCAS4, BCAT1, BCAT2, BCCIP, BCDIN3D, BCDIN3D-AS1, BCKDHA, BCKDHB, BCKDK, BCL2, BCL2L1, BCL2L11, BCL2L12, BCL2L13, BCL2L14, BCL2L2, BCL2L2-PABPN1, BCL3, BCL6, BCL6B, BCL7B, BCL7C, BCL9, BCL9L,
BCLAF1, BCO2, BCOR, BCORL1, BCR, BCRP2, BCRP3, BCRP8, BCS1L, BCYRN1, BDH1, BDH2, BDKRB2, BDNF-AS, BDP1, BEAN1, BECN1, BEND3, BEND6, BEST1, BEST3, BET1, BET1L, BEX1, BEX2,
BEX3, BFAR, BFSP1, BHLHA15, BHLHE40, BHLHE40-AS1, BHLHE41, BICD1, BICD2, BICDL1, BICRA, BICRA-AS2, BICRAL, BID, BIN1, BIN3, BIRC2, BIRC3, BIRC5, BIRC6, BIRC7, BISPR, BIVM, BKGD, BLCAP,
BLM, BLMH, BLOC1S1, BLOC1S2, BLOC1S3, BLOC1S4, BLOC1S5, BLOC1S5-TXNDC5, BLOC1S6, BLTP1, BLTP2, BLTP3A, BLTP3B-DT, BLVRA, BLVRB, BLZF1, BMAL1, BMERB1, BMF, BMI1, BMP1, BMP2K, BMP2K-DT, BMP4, BMP6,
BMP8A, BMPR1A, BMPR2, BMS1, BNIP1, BNIP2, BNIP3, BNIP3L, BOD1, BOD1L1, BOK, BOLA1, BOLA3, BOLA3-DT, BOP1, BORA, BORCS5, BORCS7, BORCS8, BPGM, BPHL, BPIFA4P, BPIFB1, BPIFB2, BPNT1,
BPNT2, BPTF, BRAP, BRAT1, BRCA1, BRCA2, BRCC3, BRD1, BRD10, BRD2, BRD3, BRD3OS, BRD4, BRD7, BRD8, BRD9, BRD9P1, BRF1, BRF2, BRI3, BRI3BP, BRICD5, BRIP1, BRIX1, BRK1,
BRME1, BRMS1, BROX, BRPF1, BRPF3, BRSK1, BRSK2, BRWD1, BRWD3, BSCL2, BSDC1, BSG, BSN, BSN-DT, BST2, BSX, BTAF1, BTBD1, BTBD10, BTBD16, BTBD18, BTBD19, BTBD2, BTBD3, BTBD7,
BTBD8, BTBD9, BTD, BTF3, BTF3L4, BTG1, BTG2, BTG2-DT, BTG3, BTG3-AS1, BTK, BTN1A1, BTN2A2, BTN2A3P, BTN3A3, BTNL12P, BTRC, BUB1, BUB1B, BUB3, BUD13, BUD13-DT, BUD23, BUD31, BX284668.6,
BX323046.1, BYSL, BZW1, BZW1-AS1, BZW2, C10orf143, C10orf88, C10orf88B, C10orf90, C10orf95-AS1, C11orf24, C11orf52, C11orf58, C11orf65, C11orf68, C11orf71, C11orf91, C11orf97, C11orf98, C12orf43, C12orf57, C12orf60, C12orf75, C12orf76, C14orf119,
C14orf93, C15orf40, C15orf61, C16orf46, C16orf46-AS1, C16orf86, C16orf95, C16orf95-DT, C17orf100, C17orf114, C17orf67, C17orf75, C18orf32, C18orf54, C19orf12, C19orf25, C19orf38, C19orf44, C19orf47, C19orf48P, C19orf53, C19orf67, C19orf73, C1D, C1GALT1,
C1GALT1C1, C1GALT1C1L, C1orf105, C1orf122, C1orf159, C1orf174, C1orf198, C1orf220, C1orf35, C1orf50, C1orf50-AS1, C1orf52, C1orf56, C1QBP, C1QL1, C1QL4, C1QTNF1, C1QTNF1-AS1, C1QTNF12, C1QTNF5, C1QTNF6, C1RL, C1RL-AS1, C1S, C2,
C20orf204, C20orf96, C21orf58, C21orf91, C22orf23, C22orf39, C22orf46P, C2CD2, C2CD2L, C2CD3, C2CD4A, C2CD4D, C2CD5, C2orf15, C2orf42, C2orf68, C2orf69, C2orf72, C2orf76, C2orf78, C2orf92, C3, C3orf18, C3orf38, C3orf52,
C3orf80, C3orf86P, C4BPA, C4BPB, C4orf33, C4orf36, C4orf46, C4orf51, C5, C5AR1, C5orf15, C5orf22, C5orf24, C5orf34, C5orf47, C5orf63, C6orf120, C6orf132, C6orf47, C6orf52, C6orf62, C6orf89, C7orf57, C8A, C8B,
C8G, C8orf33, C8orf44, C8orf76, C8orf82, C9, C9orf163, C9orf40, C9orf43, C9orf72, C9orf78, C9orf85, CA13, CA14, CA15P1, CA2, CA5A, CA5AP1, CA5BP1, CA8, CA9, CAAP1, CAB39, CAB39L, CABIN1,
CABLES1, CABLES2, CABP1, CABP1-DT, CACFD1, CACNA1A, CACNA1D, CACNA1G, CACNA2D4, CACNB1, CACNB3, CACNB4, CACNG2, CACTIN, CACUL1, CACYBP, CAD, CADM1, CADM2, CADPS, CADPS2, CAGE1, CALB1, CALCOCO1, CALCOCO2,
CALCRL, CALD1, CALM1, CALM2, CALM3, CALML4, CALR3, CALU, CAMK1, CAMK1D, CAMK2B, CAMK2D, CAMK2G, CAMK2N1, CAMK4, CAMKK1, CAMKK2, CAMKMT, CAMLG, CAMSAP1, CAMSAP3, CAMTA1, CAMTA2, CAND1, CANT1,
CANX, CAP1, CAP1P2, CAP2, CAPG, CAPN1, CAPN1-AS1, CAPN10, CAPN10-DT, CAPN12, CAPN5, CAPN7, CAPNS1, CAPRIN1, CAPRIN2, CAPS2, CAPZA1, CAPZA2, CAPZB, CARD10, CARD16, CARD19, CARD8, CARD8-AS1, CARD9,
CARF, CARHSP1, CARHSP1-DT, CARM1, CARMIL1, CARMIL2, CARMIL2P1, CARNMT1, CARS1, CARS2, CASC11, CASC2, CASC3, CASC9, CASK, CASKIN1, CASKIN2, CASP10, CASP2, CASP3, CASP4, CASP7, CASP8, CASP8AP2, CASP9,
CASS4, CAST, CASTOR1, CASTOR2, CASTOR3P, CASZ1, CAT, CATIP, CATSPER1, CATSPER2P1, CATSPERD, CATSPERG, CAV1, CAVIN2, CBFA2T2, CBFA2T3, CBFB, CBL, CBLB, CBLC, CBLL1, CBLN3, CBR1, CBR3-AS1, CBR4,
CBX1, CBX2, CBX3, CBX4, CBX5, CBX6, CBX7, CBX8, CBY1, CBY3, CC2D1A, CC2D1B, CC2D2B, CCAR1, CCAR2, CCDC102A, CCDC102B, CCDC106, CCDC107, CCDC110, CCDC112, CCDC116, CCDC117, CCDC12, CCDC121,
CCDC124, CCDC125, CCDC126, CCDC127, CCDC13, CCDC13-AS1, CCDC134, CCDC137, CCDC138, CCDC14, CCDC142, CCDC144CP, CCDC144NL, CCDC146, CCDC148, CCDC15, CCDC150, CCDC154, CCDC157, CCDC159, CCDC160, CCDC162P, CCDC163, CCDC167, CCDC169,
CCDC169-SOHLH2, CCDC170, CCDC171, CCDC174, CCDC175, CCDC18, CCDC183, CCDC186, CCDC187, CCDC191, CCDC192, CCDC198, CCDC22, CCDC24, CCDC25, CCDC28A, CCDC28A-AS1, CCDC28B, CCDC3, CCDC30, CCDC32, CCDC34, CCDC38, CCDC39-AS1, CCDC40,
CCDC42, CCDC43, CCDC47, CCDC51, CCDC57, CCDC59, CCDC6, CCDC61, CCDC63, CCDC66, CCDC68, CCDC69, CCDC7, CCDC71, CCDC74A, CCDC74B, CCDC74BP1, CCDC77, CCDC78, CCDC82, CCDC83, CCDC85C, CCDC86, CCDC87, CCDC88A,
CCDC88B, CCDC88C, CCDC88C-DT, CCDC89, CCDC9, CCDC90B, CCDC91, CCDC92B, CCDC93, CCDC97, CCDC9B, CCHCR1, CCL15, CCL16, CCL20, CCL26, CCL27, CCL3-AS1, CCM2, CCM2L, CCN1, CCN2, CCN5, CCNA2, CCNB1,
CCNB1IP1, CCNB2, CCNB3, CCNC, CCND1, CCND3, CCNDBP1, CCNE1, CCNE2, CCNG1, CCNG2, CCNH, CCNI, CCNJ, CCNJL, CCNK, CCNL1, CCNL2, CCNO, CCNO-DT, CCNQ, CCNT1, CCNT2, CCNY, CCNYL1,
CCP110, CCPG1, CCR1, CCR10, CCR3, CCS, CCSAP, CCSER2, CCT2, CCT3, CCT4, CCT6A, CCT6B, CCT6P1, CCT6P3, CCT7, CCT7P2, CCT8, CCZ1, CCZ1B, CCZ1P1, CD101-AS1, CD151, CD163L1, CD164,
CD19, CD22, CD247, CD27-AS1, CD274, CD2AP, CD2BP2, CD300LG, CD320, CD37, CD3D, CD40, CD46, CD55, CD59, CD63, CD63-AS1, CD68, CD7, CD70, CD72, CD80, CD82, CD83, CD86,
CD8A, CD99, CDADC1, CDAN1, CDC123, CDC14A, CDC14B, CDC16, CDC20, CDC20-DT, CDC20B, CDC23, CDC25A, CDC25B, CDC25C, CDC26, CDC27, CDC34, CDC37, CDC37L1, CDC37L1-DT, CDC40, CDC42, CDC42BPA, CDC42EP1
